Organism: Mus musculus
Source: miEAA, NPInter mature

microRNAs (8):
- mmu-miR-30e-5p
- mmu-miR-190a-5p
- mmu-miR-30b-5p
- mmu-miR-190b-5p
- mmu-miR-30a-5p
- mmu-miR-384-3p
- mmu-miR-30d-5p
- mmu-miR-30c-5p

microRNA set: NONMMUG000057
